# Charcot-Marie-Tooth disease recessive intermediate A

Organism: Homo sapiens
Source: Rat Genome Database disease ontology annotations
Evidence codes: EXP inferred from experiment; IAGP association of genotype and phenotype

A Charcot-Marie-Tooth disease intermediate type that has material basis in homozygous mutation in the GDAP1 gene on chromosome 8q21.

Genes annotated directly (4):
- BICD2 (BICD cargo adaptor 2): IAGP from ClinVar PMID:21208200
- COL5A1 (collagen type V alpha 1 chain): IAGP from ClinVar PMID:25326637
- GDAP1 (ganglioside induced differentiation associated protein 1): EXP from CTD; IAGP from ClinVar; IAGP from OMIM; 10 more
- LOC101448202 (uncharacterized LOC101448202): IAGP from ClinVar PMID:25326637

Identifier: DOID:0110201
Synonyms: autosomal recessive intermediate Charcot-Marie-Tooth disease type A; Charcot-Marie-Tooth neuropathy, recessive intermediate A; CMTRIA; RI-CMTA
Parent terms: is a Charcot-Marie-Tooth disease intermediate type; is a autosomal recessive disease
